# Multiple Sclerosis, Relapsing-Remitting

Organism: Homo sapiens
Source: Harmonizome dataset HuGE Navigator Gene-Phenotype Associations
Set type: phenotype
Association: gene-phenotype associations by automated GWAS curation
Measurement: genetic association by text-mining

Genes (93):
SLC11A1, FASLG, NOD2, CD58, TGFB1, OAS3, TNF, VDR, IL2, ALOX5, MEFV, IL18R1, BRINP1, OAS1, IL10, CTSS, MC1R, APOC1, MBP, TLR3, TLR8, CNR1, HAPLN1, TBATA, TLR2,
RIGI, IL18, TLR10, TLR7, IL1RN, PGGT1B, ADAM10, CX3CR1, SYN3, NOD1, IL4, KLC1, CNTF, CD40, BDNF, IFIH1, HLA-G, FAS, TLR5, CXCL10, ADAR, NOS2, IL1B, IL4R, CD24,
ERAP1, HLA-DPB1, CASP8, PLAU, KIF1B, DCTN1, TLR6, USP18, PON1, APOE, CDC42, SLC1A2, TNFSF10, HNMT, TLR1, IL12RB2, SERPINE1, HLA-C, HLA-DQA1, TLR9, HLA-DQB1, MIR146A, GRIN1, IFNAR2, GPC5,
TRB, MX1, HLA-DRB1, IL23R, HLA-A, TLR4, IRF5, GLO1, CCR5, IL7R, PTAFR, CD86, STAT3, TAC1, HLA-B, MTHFR, GRIN2B, IL1R1
